Organism: Aspergillus nidulans FGSC A4
Source: Gene Ontology annotations
Aspect: biological process
Evidence codes: IEA electronic annotation

Genes annotated directly (1):
- hulA: involved in, IEA

GO term: free ubiquitin chain polymerization
The process of creating free ubiquitin chains, compounds composed of a large number of ubiquitin monomers. These chains are not conjugated to a protein.
Identifier: GO:0010994
Parent terms: is a protein polymerization; part of ubiquitin recycling
